squalene monooxygenase activity
Candida tropicalis MYA-3404, Gene Ontology annotations

Catalysis of the reaction: H+ + NADPH + O2 + squalene = (S)-2,3-epoxysqualene + H2O + NADP+.

Identifier: GO:0004506
Synonyms: squalene,NADPH:oxygen oxidoreductase (2,3-epoxidizing) activity
Parent terms: is a oxidoreductase activity, acting on paired donors, with incorporation or reduction of molecular oxygen, reduced flavin or flavoprotein as one donor, and incorporation of one atom of oxygen
Aspect: molecular function
Evidence codes: IEA electronic annotation

Genes annotated directly (1):
- ERG1 (squalene monooxygenase): enables, IEA
